Compound: SF-51
Species: Homo sapiens
Database: Probes & Drugs

Targets (5):
- LEF: biochemical pActivity 5.2
- ALDH1A1 (aldehyde dehydrogenase 1 family member A1): biochemical pActivity 4.4
- TSHR (thyroid stimulating hormone receptor): biochemical pActivity 4.7
- MCOLN3 (mucolipin TRP cation channel 3): cellular pActivity 5.84
- MCOLN1 (mucolipin TRP cation channel 1): activator; biochemical pActivity 4.5
